Cd8b1
Mus musculus, miEAA, miRTarBase mature

microRNAs (11):
mmu-miR-3471, mmu-miR-3110-5p, mmu-miR-5125, mmu-miR-669p-5p, mmu-miR-669l-5p, mmu-miR-669a-5p, mmu-miR-669f-5p, mmu-miR-3470b, mmu-miR-5129-5p, mmu-miR-3087-3p, mmu-miR-770-3p
